Organism: Mus musculus
Source: miEAA, miRTarBase mature

microRNAs (2):
- mmu-let-7b-5p
- mmu-miR-340-5p

microRNA set: Acn9
